# interleukin-35 complex

Organism: Sus scrofa
Source: Gene Ontology annotations
Aspect: cellular component
Evidence codes: IEA electronic annotation

A protein complex that is composed of an interleukin-12 alpha subunit (p35, product of the IL12A gene) and an EBI3 subunit and is secreted into the extracellular space.

Genes annotated directly (2):
- EBI3 (Epstein-Barr virus induced 3): part of, IEA
- IL12A (interleukin 12A): part of, IEA

Identifier: GO:0070745
Synonyms: IL-35 complex
Parent terms: is a extracellular protein-containing complex
